# pervanadate

Organism: Homo sapiens
Source: Harmonizome dataset Phosphosite Textmining Biological Term Annotations
Set type: biological term
Association: protein-biological term associations by occurrence of biological term in abstracts of publications describing phosphosite on protein
Measurement: association by text-mining

Genes (61):
AKT1, APP, CBL, CD19, CD33, CD5, CHRNA7, CSK, CTNNB1, DAPP1, DUSP4, EGFR, EZR, GAB1, GCSAM, GRB10, GUCY1B1, H3C1, INPP5D, JAK1, JAK2, KLRC1, KRT19, KRT8, LAIR1,
LCK, LY6G6F, LY9, MAPK1, MAPK3, MPIG6B, MPZ, NFKBIA, NOS2, NOS3, PAK2, PDPK1, PILRA, PRKCD, PRKD1, PTEN, PTK2, PTPN11, PTPRA, PTPRE, RAPGEF1, RELA, RGS16, RHBG, SGK1,
SH3BP2, SLC4A1, SNCA, SPRED2, STAT1, STAT3, STX17, STXBP3, THEM4, TSC2, ZAP70
